Gene list: CAMKK1 IDG kinase ARCHS4 coexpression
Species: Homo sapiens
Database: Enrichr library ARCHS4 IDG Coexp
Set type: genes whose expression correlates most with the named gene across public RNA-seq samples
Resource: http://amp.pharm.mssm.edu/archs4

Genes (299):
ABCA2, ABHD8, ABR, AC255361.1, ADAM11, ADAM22, ADCY1, ADGRB2, ADGRL1, ADORA1, AGAP2, AGAP3, AHCYL1, AIFM3, AK5, ANKRD24, APBA1, APBB1, APLP1, ARHGDIG, ARHGEF25, ARHGEF4, ARNT2, ASPHD1, ASPNAT,
ATP1A3, ATP2B2, ATP2B3, ATP6V0E2, ATP8A2P2, B3GAT1, BCL2L2, BRSK1, BRSK2, BSN, CA11, CABP1, CACNG3, CADM3, CALM1, CALM3, CALY, CAMK2A, CAMK2B, CAMK2G, CAMK2N1, CAMKK2, CAMTA2, CASKIN1, CBLN4,
CBX7, CCK, CDH22, CDK5R2, CEND1, CHD5, CHN1, CHRM1, CHST1, CLEC2L, CLIP3, CLSTN1, CLSTN3, CNP, CNTNAP1, CPLX1, CPLX2, CPNE6, CRTC1, CTD-2272G21.2, DCTN1, DDN, DGKZ, DIRAS1, DIRAS2,
DLG4, DLGAP1, DLGAP3, DNAJB2, DNAJC6, DNM1, DOCK3, ENO2, EPB41L1, EPHB6, FAIM2, FAM131B, FAM163B, FAM219A, FBXO2, FBXO41, FRMPD4, GABARAPL1, GABBR1, GABRA1, GABRA6, GABRD, GALNT17, GAS7, GDI1,
GIT1, GNAO1, GOLGA7B, GPR162, GPRASP2, GRIN1, GRIN2A, GRIN2C, GRM4, HAPLN4, HCN2, HPCA, HPCAL4, HSPA12A, IDS, IFT80, IGSF8, IL20RA, IQSEC1, IQSEC2, IQSEC3, ITPK1, JPH3, JPH4, KCNA1,
KCNA2, KCNAB2, KCNC1, KCNC2, KCNC3, KCNH1, KCNH3, KCNJ4, KCNJ9, KCNQ2, KCNS1, KCNT1, KIAA0513, KIF1A, KIF3C, KIF5A, KIFC2, KLC2, KNDC1, LGI3, LMTK1, LMTK3, LRTM2, LYNX1, MADD,
MAG, MAP1A, MAP3K10, MAPK8IP1, MAPK8IP2, MAPK8IP3, MAPRE3, MAPT, MBP, MCF2L, MGAT5B, MPPED1, MTURN, NAP1L2, NAPB, NCDN, NCS1, NDRG2, NDRG4, NGB, NGEF, NPTX1, NPTXR, NRGN, NRXN2,
NXPH3, NYAP1, OLFM1, OPCML, OR7E28P, PACSIN1, PAQR6, PCDHGC5, PCSK1N, PDE2A, PDXP, PDZD4, PGBD5, PHF24, PHYHIP, PI4KA, PIP5K1C, PITPNM3, PKD1, PLEKHB1, PLEKHM2, PNMA3, PNMA8B, PPFIA3, PPFIA4,
PPP2R2C, PPP3R1, PRKAR1B, PRKCE, PRKCG, PRKCZ, PRRT1, PRRT2, PSD, PSD3, PTGDS, RAB11FIP4, RAB22A, RAB3A, RAB6B, RAP1GAP, RAPGEF4, RASGRF1, RBBP4P5, RBFOX1, RBFOX3, RCAN2, RIMS3, RIMS4, RP5-1187M17.10,
RPH3A, RTN3, RUNDC3A, SCAMP5, SCN1B, SCN2B, SCN4B, SCN8A, SEPTIN4, SEPTIN5, SEPTIN8, SH3GL2, SIRPA, SLC12A5, SLC17A7, SLC1A2, SLC22A17, SLC25A23, SLC60A1, SLC6A17, SLC6A7, SLC8A2, SMIM10L2A, SMIM43, SNAP25,
SNAP91, SNCB, SNPH, SOHLH1, SPARCL1, SPOCK1, SPRYD3, SPTBN2, SPTBN4, SRCIN1, STMN3, STX1A, STX1B, STXBP1, SULT4A1, SV2A, SV2B, SYN1, SYN2, SYNGR1, SYNGR3, SYP, SYT1, SYT2, SYT7,
TCEAL6, TEF, THRA, TMEM130, TMEM151A, TMEM151B, TMEM59L, TMOD2, TOLLIP, TOM1L2, TPPP, TSPAN7, TTBK1, TUBB4A, UNC13A, UNC5A, VAMP2, VSNL1, VWA5B2, VXN, WBP2, YWHAG, YWHAH, ZNF365
